Organism: Mus musculus
Source: singleCellBase
Tissue: Embryonic stem cells

Markers, PMID 31590918 (2):
- Eomes (eomesodermin)
- mesoderm factors T

Cell type: Mesoderm, Embryonic stem cells
Papers: Single-cell RNA-seq analysis of Mesp1-induced skeletal myogenic development
